Compound: PD138929
Species: Homo sapiens
Database: Probes & Drugs

Targets (4):
- CAVIN4 (caveolae associated protein 4): covalent
- MURB: covalent
- MURD: covalent
- MURE: covalent
